Relations of Homo sapiens GLO1 in curated interaction databases, through Pathway Commons

GLO1 interacts with ACY1 (BioGRID) [PMID 26344197]; AGL (BioGRID) [PMID 22939629]; AGR2 (BioGRID) [PMID 30575818]; AKR1B1 (BioGRID) [PMID 26344197]; AKR1B15 (BioGRID) [PMID 26344197]; ALDOA (BioGRID) [PMID 26344197]; ALDOC (BioGRID) [PMID 26344197]; ASB12 (BioGRID) [PMID 24337577]; ATIC (BioGRID) [PMID 26344197]; AURKA (BioGRID) [PMID 32989298]; BAP1 (BioGRID) [PMID 35446349]; BIRC3 (BioGRID) [PMID 30948266]; BSG (BioGRID) [PMID 34709727]; CCNF (BioGRID) [PMID 36114006]; CDC25C (BioGRID) [PMID 27432908]; CFTR (IntAct/BioGRID) [PMID 26618866, 29924966, 36012204]; CLEC4D (BioGRID) [PMID 34709727]; CPLX1 (BioGRID) [PMID 22939629]; CTSL (BioGRID) [PMID 34709727]; CUL7 (BioGRID) [PMID 24711643]; DDRGK1 (BioGRID) [PMID 32807901]; EWSR1 (BioGRID) [PMID 24999758]; EYA4 (BioGRID) [PMID 27432908]; FABP5 (BioGRID) [PMID 26344197]; FLT1 (IntAct/BioGRID) [PMID 35384245].
GLO1 interacts with FOS (IntAct/BioGRID) [PMID 25609649]; GLOD4 (BioGRID) [PMID 26344197]; GMPS (BioGRID) [PMID 26344197]; GRHPR (BioGRID) [PMID 26344197]; HNRNPA1 (BioGRID) [PMID 26344197]; HSD17B14 (BioGRID) [PMID 26344197]; HSPB1 (BioGRID) [PMID 26344197]; HSPE1 (BioGRID) [PMID 26344197]; IFITM1 (BioGRID) [PMID 34709727]; IGBP1 (BioGRID) [PMID 22939629]; IKBKE (IntAct) [PMID 17353931]; IKBKG (IntAct/BioGRID) [PMID 21988832]; IMPA2 (BioGRID) [PMID 26344197]; ITPA (BioGRID) [PMID 22939629]; KLF16 (IntAct/BioGRID) [PMID 35140242]; LMTK3 (IntAct/BioGRID) [PMID 35384245]; MALAT1 (BioGRID) [PMID 28973437]; MAP1LC3B (IntAct) [PMID 20562859]; MAP2K2 (IntAct/BioGRID) [PMID 32707033]; MAP3K13 (IntAct/BioGRID) [PMID 21988832]; MAP3K7 (IntAct/BioGRID) [PMID 32707033]; MAPT (IntAct) [PMID 35063084]; MEOX2 (BioGRID) [PMID 24722188]; MERTK (IntAct/BioGRID) [PMID 35384245]; MROH9 (BioGRID) [PMID 33961781].
GLO1 interacts with MRPL13 (BioGRID) [PMID 33961781]; NAA40 (BioGRID) [PMID 33916271]; NEK7 (IntAct/BioGRID) [PMID 32707033]; NHLRC2 (BioGRID) [PMID 30397336]; NRP1 (BioGRID) [PMID 34709727]; OPTN (BioGRID) [PMID 33545068]; PARP1 (BioGRID) [PMID 35271311]; PGAM1 (BioGRID) [PMID 26344197]; PGM3 (BioGRID) [PMID 26344197]; PGP (BioGRID) [PMID 26344197]; PJA1 (BioGRID) [PMID 21461837]; PML (BioGRID) [PMID 34795231]; PNP (BioGRID) [PMID 22939629]; PPA1 (BioGRID) [PMID 26344197]; PRDX6 (BioGRID) [PMID 26344197]; PREP (BioGRID) [PMID 26344197]; PRKACA (BioGRID) [PMID 16606616]; PRKCA (BioGRID) [PMID 16606616]; PRKCZ (IntAct/BioGRID) [PMID 32707033]; PRKD2 (IntAct/BioGRID) [PMID 32707033]; PSMG4 (BioGRID) [PMID 26344197]; PUS10 (IntAct) [PMID 32296183]; QDPR (BioGRID) [PMID 26344197]; RECQL4 (BioGRID) [PMID 29229926]; SAR1B (BioGRID) [PMID 35271311].
GLO1 interacts with SHOC2 (IntAct/BioGRID) [PMID 31980649]; SLC25A12 (BioGRID) [PMID 32877691]; SNCA (BioGRID) [PMID 36634849]; SOD1 (IntAct/BioGRID) [PMID 29128334]; SOS2 (IntAct/BioGRID) [PMID 32203420]; STAT1 (IntAct) [PMID 26966684]; STIP1 (BioGRID) [PMID 26344197]; TEK (IntAct/BioGRID) [PMID 35384245]; TFCP2 (BioGRID) [PMID 31501420]; TIPARP (BioGRID) [PMID 35439318]; TKT (BioGRID) [PMID 26344197]; TNIP2 (BioGRID) [PMID 27609421]; TRIM25 (BioGRID) [PMID 29117863]; TRIM67 (BioGRID) [PMID 36215168]; TRPM4 (BioGRID) [PMID 33961781]; TUBA3C (BioGRID) [PMID 33961781]; UBQLN1 (BioGRID) [PMID 33277362]; UFL1 (BioGRID) [PMID 32807901]; UMPS (BioGRID) [PMID 26344197]; YAP1 (BioGRID) [PMID 31501420]; ZDHHC5 (IntAct) [PMID 31402609]; ZRANB1 (BioGRID) [PMID 35944360].